Organism: Mus musculus
Source: miEAA, GO Annotations mature

microRNAs (1):
mmu-miR-1a-3p

microRNA set: negative regulation of endodermal cell differentiation (GO:1903225)
